# HP_CHRONIC_IRRITATIVE_CONJUNCTIVITIS

Organism: Homo sapiens
Source: MSigDB 2026.2.Hs, Human Phenotype Ontology

Chronic irritative conjunctivitis. A chronic irritative conjunctivitis, which commonly presents with general irritation and redness of the eyes, with a burning, dry, or foreign-body sensation of the eyes. [https://orcid.org/0000-0002-0736-9199]

Members (11):
- ABCA12 (ATP binding cassette subfamily A member 12)
- ALOX12B (arachidonate 12-lipoxygenase, 12R type)
- ALOXE3 (arachidonate epidermal lipoxygenase 3)
- ASPRV1 (aspartic peptidase retroviral like 1)
- CYP4F22 (cytochrome P450 family 4 subfamily F member 22)
- LIPN (lipase family member N)
- NIPAL4 (NIPA like domain containing 4)
- SDR9C7 (short chain dehydrogenase/reductase family 9C member 7)
- SULT2B1 (sulfotransferase family 2B member 1)
- TGM1 (transglutaminase 1)
- TP63 (tumor protein p63)

Exact source: HP:0007717
